Gene list: PMC7797406-13691 2020 Article 449.nxml--TGFBR2 TGFBR2
Species: Homo sapiens
Database: Enrichr library Rummagene kinases
Study: PMC7797406
Set type: gene sets mined from supplementary tables of open-access papers
Resource: https://rummagene.com/

Genes (11):
TMEM127, TP53, TP53BP1, TSC1, TSC2, TSHR, VHL, WRN, WT1, XPA, XPC
